# GRK7

Organism: Homo sapiens
Source: miEAA, miRTarBase mature

microRNAs (28):
hsa-miR-106a-5p hsa-miR-106b-5p hsa-miR-1287-5p hsa-miR-17-5p hsa-miR-20a-5p hsa-miR-20b-5p hsa-miR-219b-3p hsa-miR-302a-3p hsa-miR-302b-3p hsa-miR-302c-3p hsa-miR-302d-3p hsa-miR-302e hsa-miR-3135b hsa-miR-372-3p hsa-miR-373-3p hsa-miR-512-3p hsa-miR-519d-3p hsa-miR-520a-3p hsa-miR-520b-3p hsa-miR-520c-3p hsa-miR-520d-3p hsa-miR-520e-3p hsa-miR-526b-3p hsa-miR-6128 hsa-miR-6511b-5p
hsa-miR-6807-5p hsa-miR-6811-5p hsa-miR-93-5p
